Organism: Homo sapiens
Source: GenCC gene-disease validity submissions

Genes (1):
- QRICH1 (glutamine rich 1): definitive (autosomal dominant, Ambry Genetics); moderate (autosomal dominant, Illumina) PMID:28692176 PMID:30281152; strong (autosomal dominant, Labcorp Genetics (formerly Invitae)) PMID:28692176; definitive (autosomal dominant, G2P) PMID:28692176; 2 more

Disease: Ververi-Brady syndrome 1
Identifier: MONDO:0060707
